Gene set: MP_DELAYED_HAIR_REGROWTH
Species: Mus musculus
Database: MSigDB 2026.2.Mm, Mammalian Phenotype Ontology
Description: slow initiation and asynchrony of the hair growth cycle (anagen) after catagen phase
Exact source: MP:0000423

Members (5):
Fa2h, Lyst, Gsdma3, Trp53, Msx2
